Organism: Mus musculus
Source: miEAA, miRTarBase mature

microRNAs (6):
- mmu-miR-1264-3p
- mmu-miR-3062-5p
- mmu-miR-466b-3p
- mmu-miR-466c-3p
- mmu-miR-466p-3p
- mmu-miR-5098

microRNA set: Wdr5
